# EGLN1-related erythrocytosis and pheochromocytoma/paraganglioma predisposition

Organism: Homo sapiens
Source: GenCC gene-disease validity submissions

Genes (1):
- EGLN1 (egl-9 family hypoxia inducible factor 1): definitive (autosomal dominant, ClinGen) PMID:16407130 PMID:17579185

Identifier: MONDO:1060184
